Organism: Caenorhabditis elegans
Source: WormEnrichr library GO Biological Process AutoRIF
Set type: genes linked to the term through PubMed papers that mention both

Genes (99):
dbl-1 clec-87 apr-1 cav-1 swsn-4 unc-13 rgs-3 dop-1 mpk-1 spr-1 ced-10 egl-5 nipi-3 eat-4 ced-3 sma-4 tir-1 cul-4 mrp-1 daf-1 abl-1 mec-3 ckk-1 unc-87 gcy-27
fos-1 wrm-1 irg-4 gcy-33 egl-1 bkip-1 mig-2 lin-45 twk-1 hsp-6 akt-2 vhp-1 puf-8 amx-2 pmk-1 agef-1 skn-1 rho-1 lin-3 unc-53 daf-15 cebp-1 cmk-1 unc-101 dsh-2
npr-12 glr-1 sys-1 daf-16 gld-1 lig-4 atf-7 cav-2 crh-1 sma-6 unc-2 unc-6 rab-3 lys-7 rde-4 unc-5 rgs-2 mig-5 egl-19 F46C5.9 dat-1 nlp-29 odr-1 let-23 daf-4
gcy-34 kgb-1 osm-6 ced-4 slo-2 ins-11 daf-3 sgk-1 hlh-30 mom-5 sacy-1 egl-4 daf-2 rbg-3 egl-43 akt-1 hsp-4 inx-19 shc-1 daf-7 rsa-2 arf-1 clec-60 ced-9

Gene set: negative regulation of signaling (GO:0023057)
